glucosidase activity
Homo sapiens, Harmonizome dataset GO Molecular Function Annotations 2023

Catalysis of the hydrolysis of glucosyl compounds, substances containing a group derived from a cyclic form of glucose or a glucose derivative. (Gene Ontology, GO_0015926)

Link: http://amigo.geneontology.org/amigo/term/GO:0015926
Set type: molecular function
Association: gene-molecular function associations from curated gene annotations
Measurement: association by literature curation

Genes (8):
MOGS, GAA, KL, GBA2, GANAB, LCT, LCTL, GBA3
